Organism: Sus scrofa
Source: Gene Ontology annotations
Aspect: molecular function
Evidence codes: IEA electronic annotation

Genes annotated directly (2):
- EXO1 (exonuclease 1): enables, IEA
- FEN1: enables, IEA

Further genes annotated to more specific terms (5):
- DNA2 (DNA replication helicase/nuclease 2)
- GEN1
- MGME1 (mitochondrial genome maintenance exonuclease 1)
- MUS81
- SLX1A

GO term: flap endonuclease activity
Catalysis of the cleavage of a flap structure in DNA, but not other DNA structures; processes the ends of Okazaki fragments in lagging strand DNA synthesis.
Identifier: GO:0048256
Parent terms: is a DNA endonuclease activity; is a hydrolase activity, acting on ester bonds
Child terms with annotated genes: 5'-flap endonuclease activity (6); 3'-flap endonuclease activity (1)
